PPAP2B
Homo sapiens, miEAA, NPInter precursor

microRNAs (4):
- hsa-mir-107
- hsa-mir-148a
- hsa-mir-148b
- hsa-mir-6807
